innervation
Bos taurus, Gene Ontology annotations

The process in which a nerve invades a tissue and makes functional synaptic connection within the tissue.

Identifier: GO:0060384
Parent terms: is a multicellular organismal process; part of nerve development
Child terms with annotated genes: axonogenesis involved in innervation (4); synapse assembly involved in innervation (1)
Aspect: biological process
Evidence codes: IEA electronic annotation; ISS sequence or structural similarity

Genes annotated directly (2):
- SULF1 (sulfatase 1): involved in, ISS; IEA
- SULF2 (sulfatase 2): involved in, IEA

Further genes annotated to more specific terms (5):
EDN1 NPTX1 FBXO45 NTRK1 EDNRA
